Organism: Homo sapiens
Source: miEAA, NPInter precursor

microRNAs (2):
hsa-mir-148a, hsa-mir-148b

microRNA set: RP1-136J15.3
